Organism: Homo sapiens
Source: Harmonizome dataset TISSUES Text-mining Tissue Protein Expression Evidence Scores
Set type: tissue
Association: protein-tissue associations from automated text-mining of biomedical literature
Measurement: association by text-mining

Genes (1641):
CD5, TP53, IGH, CD19, CD38, IGHV5-51, BAX, AKT1, CD40LG, ANXA5, CD40, CASP3, BCL2L1, TCL1A, XIAP, BCL2, CD22, TNFSF10, BCR, NOTCH1, TYMS, MTOR, HRAS, BCL2L11, CASP8,
IL2, CXCL12, ATM, IL4, CCND1, BTK, CLLU1, CD34, CD52, SYK, CD7, BIRC5, CD4, CD79B, PARP1, CD37, IFNA1, HDAC9, CDK4, TAL1, DCK, ATR, MDM2, TNF, CDKN1A,
EGFR, TGFB1, CD44, JUN, ICAM1, CASP9, CDK2, FN1, NR3C1, ROR1, ABL1, DHFR, CDA, PTEN, ASRGL1, FASLG, ABCB1, CCND3, DNTT, CD80, SRC, CD58, PRKDC, FADD, NANOG,
CDKN2A, CHL1, CD33, CD9, CDK6, ESR1, LYN, CDH1, MMP9, NUP214, IL7, CD24, CDKN1B, TCF3, ASNS, ERBB2, KRAS, MMP2, LMO1, CSF2, DLEU1, PCNA, STAT3, FLT3, MCL1,
CD86, IGF1, FPGS, PMAIP1, STAT1, TNFSF13B, PNP, NRAS, TFRC, MYC, FUT4, DIABLO, ITGA4, IL1B, IGKV1-39, LYL1, CXCR4, TOP1, PTGS2, FMOD, HSP90AA1, NOTCH4, H3-3B, H3-3A, VEGFA,
NOTCH3, NOTCH2NLA, IL6, SOX2, NOTCH2, NCAM1, H3-7, DACH1, HSPA4, REL, IGF1R, MVP, TLR9, FGF2, SIGLEC10, CDK7, BLNK, TG, IL2RA, RELA, H2AX, IGHV3-21, SLC29A1, GLB1, CCND2,
SINHCAF, SLC29A2, TLX1, DLEU2L, PBX1, INSR, LGALS4, AIFM1, FLT1, AICDA, LCK, FOS, ZAP70, CHEK1, IGKV2-30, VCAM1, RB1, FCMR, ITGAL, HDAC1, ACP3, CD27, PDE4A, ERBB3, ZNF207,
ALPG, ALPL, PDE7A, CCNB1, ALPP, INS, IGHV4-34, CD74, ETV6, BMF, CCR7, FBXW7, IGHV4-39, MCRIP2, CD55, GAPDH, PROM1, TLR7, BIRC3, OGFOD1, NOL4L, RELB, PGR, CR1, DNAH8,
GALNT11, RET, LEF1, ODC1, NFKBIA, IL3, LTA, RPS6KB1, IL1A, CD70, TOM1, ABCC3, GADD45A, JAK3, HLA-A, ITGA5, HLA-C, MAPK8, LPO, CD59, MTAP, CCL19, ABCG2, XRCC6, ZHX2,
ABCC1, KLF4, F2, TIMP2, RUNX1, TIMP1, BRAF, PIK3CA, MAML1, ADA, CDK9, ERCC1, MYB, EIF2AK3, B2M, MUC1, MAPK3, STAT6, CRKL, MET, CD83, PLK1, MAP3K20, CCL4, BCL2A1,
TXN, HBA1, TPCN1, IGHV3-9, LMNB2, TYRO3, GSTA1, SLC5A5, TNFRSF13C, IGF2, HBA2, CPNE7, PKHD1L1, YY1, ESR2, IRF4, MORN1, RNF217, SREK1, TF, CFLAR, PAX5, EEF1A1P6, CCDC50, DECR1,
PDE7B, CD46, KPNA6, APAF1, SRSF1, POU2F1, TRAC, GALNT1, ITGAX, CD276, GSTA3, GSTA4, ADAM29, GSTA2, XPA, ELANE, EEF1A1, THY1, HLA-B, FGF1, ALB, MLLT1, ITPR3, OARD1, CD79A,
PIM2, CD2, BUB1, PRMT8, LGALS7, AURKB, SOD2, ASB15, ITGAM, DNMT1, CD200, ITPR1, CALM1, MAF, NGF, B3GAT1, PDE3B, GALNT16, NKX2-5, JAK2, HTRA2, ENTPD2, CXCR5, RAB1A, SETD7,
HMGB1, NFIC, ACTG1, NFIX, MCM6, CDKN2B, ZNF146, PTPA, PDLIM7, BCL11B, B4GALNT1, CASP2, RAD51, EIF4EBP1, RNASE1, NT5E, FTL, FYN, ACTB, PCDHGA12, CREB1, IGKV3-20, SEBOX, TERT, CXCL13,
BIRC2, CDC42SE2, CDH2, SBF1, PHF8, PTCH1, CAV1, CALM2, CALM3, NUBPL, MAPK14, ERBB4, NOL6, GMEB2, PLAU, MRPS12, CSF3R, SERPINI2, FTH1, FCER2, CCL3, NUP210, TGFBR2, PAX2, TAT,
PPARG, ATG2B, STIL, RAG2, PREB, ZFYVE19, PPP1R15A, TLX3, MTCH1, MS4A1, RASSF1, GART, CXCL8, CD69, HIF1A, RBM47, SLC2A1, CILK1, IL2RG, MGMT, CAT, REC8, ZNF157, IKZF1, CDK1,
QSOX2, SLC22A16, CHST14, P4HA3, BGLAP, PLG, H1-2, CDC42, RARS1, PNPT1, SDC1, PMPCB, GATA3, CRLF3, SKP2, CSF2RA, GZMB, WNT16, TAPBP, MMP1, TSPO, CD72, GJA1, HLA-G, MAFG,
BECN1, ULBP1, CTSS, JAG1, CARS1, PTGR2, MNX1, FES, ABCB4, ARIH1, GNL2, PCNT, PTPRC, CALR, TNFRSF10A, BID, MCM9, PI3, TUBA1A, IGKV1D-42, PLEKHB1, COQ2, FAS, AR, GUSB,
BNIP3, TYMP, MMP14, DNMT3B, CHUK, EXOC4, CASKIN1, HNF4A, UTP14A, LGR5, TLR4, TAL2, WNT3A, PDGFB, OCA2, CD180, WT1, ITGA2, FER, RASEF, BRF1, ATP2B3, HMMR, DOCK10, GGH,
IBTK, ITGA3, GPR146, AUP1, PLK2, AK6, ERCC2, PPAT, HLA-DRB1, LGR6, JAG2, DPP4, AKT2, JAK1, LMO2, PTPN11, IGLV2-23, CYLD, BCL6, CCL25, SLC25A28, MRFAP1, SELE, TYR, SERPINB9,
MYCN, LGALS7B, CASP7, RPL38, FYCO1, SST, BLK, TLR10, BRCA1, BAG1, CADM1, AURKA, CD81, AIFM3, KLRK1, FCRL3, GFAP, SMG6, BBC3, GPR107, RPS11, IRS2, FARSB, IL21, RUFY1,
SOX4, PDXK, TMEM132D, ETS1, MCOLN1, ABCC4, DNM2, TNS1, ID1, CD8B, IGHV3-30, HAVCR1, TRIB2, CAP2, DAXX, MIR17, PLA2G1B, C1R, PHB1, TNFRSF1A, PANX1, IFNAR1, GMEB1, VAV1, CD68,
H4C3, H4C2, H4C1, H4C6, H4C5, H4C4, H4C12, H4C11, H4C9, H4C8, H4C15, H4C14, THRAP3, HBQ1, H4C13, H4C16, CASP10, MIR21, VPS52, KLF10, EVPL, IRS1, CFTR, CDC20, KDM1A,
ARHGDIB, PLCG2, AASDHPPT, PRIMA1, FARS2, NMBR, QSOX1, DOT1L, PNO1, RBP2, HIC2, OPCML, DNAJA1, CHPF, GPRC5A, BRD4, G6PD, CCR5, OXA1L, NOS3, UXS1, AP2B1, DKK1, PLAG1, STYK1,
IL10, HLA-E, ST8SIA6, ERN1, PTPN3, MIF, NF1, OSGIN2, HRK, SAT1, KRT14, VENTX, SCGB1D1, TGFB2, SELL, LPL, CSDC2, HMBS, GSTP1, LGALS1, OAT, KRT8, MX2, KDM8, C1QBP,
NFKB2, BAG3, TRPM6, NKX3-1, IKZF2, CYP1A1, C19orf48P, MTMR6, ARV1, DDX43, LY6H, WDR35, FZD7, TRIM8, RAC3, COIL, EPC2, IFNGR2, CDCA3, PHF6, COQ8A, TGFB3, TRAF3, KDM7A, RAC1,
RAB40AL, MRPS7, RAG1, RPL37A, TJP1, EPHA2, CHKA, KRT18, PDGFRB, IGFBP3, MAPK9, CREBBP, MCM2, GIMAP5, G6PC3, TLR1, MMP3, MTR, CDC42EP3, RBPJ, MLH1, IVL, MNDA, DOCK9, FCGR2B,
CTSD, CTRL, COX7C, TP53I3, CDR1, RUNX2, IFNGR1, XRCC1, PPFIBP2, ANXA2, SMN2, IQGAP3, AXL, MERTK, CD6, NES, LRP6, CCL21, CALML5, FGFR2, SNRPE, PRAP1, TLR2, CD177, CD63,
USP32, HSP90B1, SNRPN, LAMB2, GNL3, MC1R, CXCL10, GLUL, POT1, CA7, CBX8, IGFBP1, POU2AF1, FCRL5, APRT, MMP13, IGHJ6, AKAP17A, RTP2, HOXA10, HNRNPL, NFIB, HDAC6, GLIS2, RPL13,
IGFBP2, BMP2, PML, PLCG1, NFIA, EFNA5, TLR6, MLXIP, MYEOV, GABRB3, ITGB1, HPRT1, FOXM1, ADK, C1QTNF1, PIM1, FCRL1, IFNB1, RAB33A, HMOX1, DUSP14, CD47, SLC35B2, SPP1, MRO,
SON, FKBP4, UBE2Q1, VDR, MUTYH, ATIC, LGALS3, FILIP1L, PIDD1, IGFBP6, GATA6, CEACAM1, NXPH1, ZBTB4, FGF19, AREG, ARL17B, NBR2, GCN1, PDE1B, HES4, YY2, HCK, VIL1, TBATA,
POMC, SLC49A4, MARCKSL1, PEG10, PTPN12, RASGRP1, EZH1, MDK, PTPRD, DSG2, ARAF, CSF1R, CSN1S1, PRPS2, CCL17, DUT, KDM4D, GPR34, THAP1, IPO4, ENTPD5, CCR6, GLO1, H2BC26, H2BC18,
ANXA1, ITGA6, H2BC9, H2BC5, CCL2, PLAT, NCR2, UTF1, ERVW-1, CBL, GRB2, CD247, DGUOK, DTYMK, DCTD, CTPS2, ACOT1, TK1, NFAT5, CD3G, TOP3A, IMPDH1, PSMB5, PRF1, CASP6,
SPN, LCP2, CD28, DHODH, PPIA, CARD17P, KMT2A, CD53, ITK, IMPDH2, SATB1, SMPD2, KNTC1, TOP2B, LAT, FOLR2, ATL2, CTPS1, UHRF1, FOLR1, NFKBIB, APOBEC3G, TNFRSF10B, CD82, ICAM3,
LMNB1, C1GALT1C1, WAS, CR2, TYK2, CCNT1, HSP90AB1, INPP5D, JUND, AKAP8, CRK, TPMT, CD1A, FAF1, DDX51, PAK2, PDE6D, EIF3M, NPM1, RIPK1, METTL9, STAT5A, BACH2, TMPO, NUCLEOLIN,
UGCG, ZNF43, FASTK, SMPD1, MME, PRIM1, IGHD3-10, OR10A4, HSPA8, TMEM11, CDC25C, CAST, RNASEL, PPP2R5C, POU2F2, TMEM123, MOGS, AVEN, ARHGAP44, CXCR1, EZR, BCAR1, ULBP2, HLCS, SERPINH1,
CCR9, ZFAT, FUT7, IKBKB, CYTH1, GZMA, CD1B, TRIM5, SRSF7, FKBP1A, SLC35G1, EGR1, BPIFC, NBPF10, CENPV, COLGALT1, STIM1, GNG8, C6orf120, KHDRBS1, CACNA2D4, SF3A3, CNOT9, VPS50, GBGT1,
LYNX1, IRF2, SIT1, ARHGDIA, SLC28A2, TAPT1, FBXO6, PLEK, TRIM39, PRDX5, ABCA2, ECHDC3, CXCR2, AMBP, GADD45GIP1, DHX32, CCR4, PTPN1, SKAP1, IL4R, MSRB2, PRR5L, P4HB, MSH2, DRG2,
GZMH, ZNF708, SRSF5, NFATC2, CCKBR, POLR2J, GDI2, WDR82, HRG, TRAF4, POLD1, REV3L, ETS2, ATRIP, GRAP2, RGS16, ADAM15, LIG4, SH2B3, MSN, PTK7, NBPF9, NBPF15, SLC5A6, IER2,
SPIB, CAPN2, DNTTIP1, CCL3L1, ZNF18, KLRC3, SLCO3A1, MAT2A, SGMS1, APBB1IP, GNLY, BATF, HBZ, EIF4E, EIF4G1, FYB1, NAA20, CABS1, ORAI1, CDKN2D, CD226, CNTN2, ULBP3, ADAM28, HEXIM2,
ABCE1, CHERP, ESRRA, LGALS9, PAFAH2, TNFSF8, RNASEH2A, STRN3, ZNF33A, EDC4, GLRX, CD3D, PHB2, CD48, TARS1, NUMA1, PPP3CA, DNASE1L3, PPP1R10P1, MAP2K4, SIGLEC9, RANBP1, NFYA, RCSD1, TSG101,
MTX3, ADAM17, NUP88, FBXO10, DNMT3A, MSRA, TSPAN7, KCNN2, MIA2, EIF4G3, DPP8, PRKCA, USP16, PTPN6, VRK1, ASB1, ITGB2, AATF, ZNF16, PPP6C, ABL2, MAP4K1, PPP2CA, PEX3, PRKCB,
PWP1, PRKD2, SPHK2, PTS, PPP5C, ST6GALNAC4, PPP3CC, NUDT1, EIF2AK4, CLNS1A, PPP2CB, PPP1CA, HCFC1, LAT2, SLURP1, APBA1, LDB3, RPL23A, VTCN1, U2AF2, C1GALT1, HS6ST3, PPP3R1, GAB2, PPEF1,
FKBP5, ADCY2, UBE3B, H2AC8, H2AC4, PPP1CB, POLR2F, NELFB, IL16, GHITM, MKRN3, AMD1, PALM2AKAP2, EZH2, H2AC14, H2AC7, H2AC12, NMT1, RAB5C, H2AJ, PPP3CB, MACROH2A2, H2AC17, H2AB1, H2AB2,
SELPLG, H2AZ2, EIF2AK2, GRAP, H2AC11, RAC2, ATP2A3, TXK, PPP1CC, RHBDD1, MZF1, CD244, SRGN, PLD3, STMN1, UPP1, LUC7L3, PPIB, DUSP1, DOCK2, ID4, CANX, RO60, BST2, RDX,
MAPK15, CXCR3, MACROH2A1, UCK2, DPP9, SIGLEC14, BTNL9, USP11, RBM25, GNG12, DMWD, IGLV7-43, PSMG1, SNRNP27, AOX1, MAP4K2, MTMR1, H2BC1, DIDO1, PFKFB2, ARHGAP8, PPP4C, ALG3, MOAP1, GLYCAM1,
DOCK5, CHML, ZBTB16, SNED1, CAMK4, H2BC7, H2BC4, APOBEC3H, SLC19A1, IKBKG, KLF2, MAPK1, MAP4K5, BIRC7, BTN3A2, CDC50A, LTF, TNFRSF13B, GLIPR1, MBP, H3-5, MAT2B, SP1, CCL15, CD99,
MICA, ELAVL1, ZNF195, APOBEC3D, CEBPE, TCERG1, ZNF347, FLNB, DGKZ, BCL2L10, CYFIP2, PSEN1, EPHB6, ST6GAL1, PDPK1, RORA, CCAR1, GIN1, NFATC1, CSK, MAPK11, DHPS, ADAM7, UCK1, UCKL1,
RIN3, MINK1, CTLA4, EHMT2, EP300, FOXN3, MPO, H2AC20, CDC25A, PAOX, H2AC18, H2AC19, NME7, DCXR, HAX1, NFIL3, CCR1, TMSB4X, MAPKAPK2, MX1, GRIN3B, TSPAN8, MGAM, TMEM53, FAU,
AHCY, IGBP1, YWHAE, RAB3IP, ID3, KIR2DS4, CFL1, PXN, LOX, PNMA6A, NME1, EIF5A, RANBP17, GRIK4, MUS81, GPX4, CAMKV, NT5C2, SIRT2, PEX2, GPX5, IRF1, NME6, NLRP4, TXNIP,
CNTLN, GPX1, NUP155, MIR187, SMC4, CXCL6, NFKBIL1, PACSIN2, VAMP7, RNLS, TARP, TCF12, ANXA6, ILF3, CSPG4, PKN1, DKK3, HNRNPA1, SLC17A9, KLRB1, USP42, TIGAR, DOK1, TRMU, PIGF,
SPRY3, TCN2, CCR2, SMARCB1, CENPC, IL6R, ADAR, CCRL2, STAT5B, NMI, ZSCAN1, SLC6A7, MYBL2, AFF1, EIF3I, SFRP5, LRP1B, GRM8, MAPK8IP3, CFH, MIR100, CAND2, MMP28, NFKBIE, KLRD1,
NKX6-1, SLC2A14, PIF1, PPP1R13L, ECH1, FUT8, AUTS2, PSMB8, ST6GAL2, HOXB8, LRRC25, KCNH2, SEPTIN10, EPHA3, GCAT, DTX1, CTU2, SLC1A7, PTK2B, RECQL4, RASA1, ADORA3, TXNRD3, IGHV1-69, ADAMTS9,
FAIM, OGA, CNR1, SLC4A3, AKAP1, SFRP4, MCM4, HOXB5, CLEC16A, TBL1XR1, MTHFD1, RCAN1, VDAC1, PRKAR2B, DCLRE1C, TENT4A, BHMT2, CNMD, PTPRA, FGR, SDHC, NECTIN2, PTPN22, DYNC1H1, AK3,
PFKFB1, SMARCA4, VPREB1, ZFP36, EBF1, HECA, SLC28A1, LIG1, SET, FOLH1, CALCA, RRM1, CIITA, HLA-F, HCG4P11, RHD, TET1, MAG, MAPT, E2F1, CITED1, DACT1, EHMT1, POLA1, TNFRSF25,
SLC14A2, MMUT, KAT5, MIR22, ASGR2, EED, IL1RN, GMPS, DKK4, IQGAP1, CCT2, ASGR1, IL15, PCSK6, HNRNPA2B1, B3GALNT1, MAPRE1, SLC22A1, GSK3B, B4GALT6, POLE, SDHD, PLEKHN1, HPX, SDHB,
LHX4, SELENBP1, ARF3, CST7, ADAM10, ABHD14A, ICOSLG, DEK, POLDIP3, UCHL3, PLAGL1, MED10, NPTN, CYP51A1, POLB, DDN, SLC27A1, PDE8A, PDS5B, MED28, DKK2, PTPRF, PTGDS, KLRC2, SCYL1,
SLC75A1, HNRNPU, ASXL1, MTA3, TP53BP2, TSC22D3, AKT1S1, ITGAE, YRDC, C4A, OSGEP, FECH, NUCKS1, KIF5B, RAD21, ISG20, CLTA, KDM1B, TICAM2, GPR132, NCS1, RPP21, CIDEB, IL7R, CES1,
SRSF4, CCNF, MRPL12, STARD3, MTO1, NFYB, CACNA2D3, PTGDR, URI1, SRPK1, TNKS2, RBSN, APOBEC3B, HS6ST2, PLXNB1, HINFP, ID2, PTGFR, KIR3DL1, DNAJB1, PNMA2, TSPAN1, HTRA3, BTG2, BCKDHB,
MAP3K5, STAT2, MMP25, CENPB, PDCL, SECISBP2, GNB1, SEMA7A, GUCA1B, FOXP1, WIF1, ZEB2, LATS1, PROCR, HMGB2, HMGA1, BNIP1, PTPRCAP, SMAD7, SSB, PPIF, MT4, KIR2DL1, TRAF1, SMARCA1,
CNR2, DFFB, EGR3, NFU1, TRADD, BIK, KCNK2, MGAT4C, MARCKS, MPZL1, UNG, AHRR, MTRR, ABCC5, AKAP11, ENDOG, EXOC6, TLE3, HINT1, DAP3, TIAL1, S100A10, CISH, ASF1A, FDX1,
BSND, GALNT6, TBL3, SFRP2, CPN1, NTM, RANGAP1, DLC1, ESYT1, GRPR, NID1, SSBP3, GSDME, PTK2, OPRPN, CD1E, FKBP2, CYP1A2, VWF, HEBP2, ATP2B2, MARK3, NAA10, SLC25A31, SMAD6,
SFTPA2, PDCD11, SP6, PEF1, DUX4L4, DUX4L9, IL4I1, GLS, HJURP, BTBD9, SRP72, CSNK2A1, PMM1, MECOM, MLLT10, KRT13, FRZB, VCL, DDX41, RASA3, TSKU, CFI, PAK1, KITLG, ATP5F1B,
GJB2, MIB1, MKKS, ALK, CYP1B1, CCL7, EPOR, CHAT, HDAC11, FAM120B, HSPA1B, EEF2K, VPS29, CTAGE1, FUT2, ABCA3, PNLIPRP1, GJB6, ATP4B, HSFY1, HSFY2, CIP2A, GCLM, RAP1B, ATP6V1C1,
XRN2, DSCR8, SRRM2, MMP16, TARS2, TMEM200C, TMEM200A, HEMGN, NOX3, ABCB7, PDGFRA, ABCC13, NME3, NME4, SSBP2, FDXR, MAP2, CIRBP, TAF12, UBIAD1, CTCF, HLTF, CDK10, PKD1L3, GATA2,
RERE, CAP1, CEP290, PSMA5, SYVN1, GNE, FBXO43, CPSF4, CA9, COL1A2, RAB2A, LGALS8, SOCS2, RPL27, VRK2, AFP

Gene list: lymphocytic leukemia cell
Leukemia cell of either of two types marked by an abnormal increase in the number of white blood cells (as lymphocytes) which accumulate in bone marrow, lymphoid tissue (as of the lymph nodes and spleen), and circulating blood. (BRENDA Tissue and Enzyme Source Ontology, BTO_0000744)
